# IRX1 (iroquois homeobox 1)

Organism: Homo sapiens
Source: ChEA3 tissue library, muscle
Content: genes co-expressed with the factor in samples of this tissue

Co-expressed genes (300):
NKX2-5, IRX2, C1QTNF4, TRPC3, DOK4, HOXB1, WFIKKN1, IRX4, NPY5R, WNT2, ARTN, FAM201B, KLHL14, RP11-578F21.10, GJA3, GATA5, ID4, NKX2-6, BMP2, ZSCAN1, MCRIP2P1, EPHA8, BRINP2, TAFA4, RADIL,
CPS1, FBN2, CREM, OBSL1, IRX3, SMAD6, ANKRD63, SORCS1, ADGRG7, GGT3P, BAMBI, LIX1, IGKV2OR2-8, RTN4RL1, EXTL3, VCAM1, UNCX, TSPAN15, TM7SF2, KNDC1, LRRN4, PCYT1B, ISOC1, TLE6, GAL3ST3,
FOXH1, IGKV2OR2-7, IGKV2OR2-7D, DOC2GP, VSTM2L, SPSB4, WDR86, DIPK1B, PLPPR3, FAM222A, RP11-561C5.4, ADGRB2, ZSCAN18, COL22A1, TMEM235, PTH2, PTH1R, TRAV8-3, ATP1A1, TBX2, LBH, TBX10, PPP2R1A, CENPVL3, AP000438.4,
EPHB3, PDK1, KCNJ5, SLC30A3, RP11-119F7.6, MSX2, SLIT1, GGT2P, ADRA2B, BEX4, AC008132.14, SHROOM2, DACT1, SC5D, MAGEF1, BRAT1, TOMM22P4, IRX5, FGF18, PRDM16, CH507-254M2.6, PPP1R26, DPP3P2, MYCN, PNMA3,
USH1G, DDI1, AKAP8L, PCDHB15, OR13C9, RP11-1348G14.6, SREBF2, MACROH2A2, REEP6, NANOGP2, THA1P, MAPK4, EGFEM1P, LMNTD2, ZNRF3, CLCNKB, RP11-217O12.1, PGAM1, MMP15, RP1-161N10.1, PIGQ, MAGED2, CDH3, LSR, RIMS3,
TSTD1, TGIF2, CLCNKA, RXRG, GATA4, AMH, USP11, CLDN19, FGF16, FBH1, GAS2L1P1, SIX5, SORCS3, WNT11, JPH3, CCDC60, IL25, CRACR2B, ZNF219, CASKIN1, ERBB2, LRRN3, KIF26B, ASTN1, GP1BB,
MYH6, RPS27P25, APBB1, FAM131C, MIR1915HG, IRX2-DT, SEPTIN12, NAA40, ODAM, KMT5C, BMP7, CRIP2, EZR, CAMSAP3, SAMD10, DHRS13, B4GAT1, HCN4, TMEM129, CACNB2, EHMT2, COQ8B, NR2F6, ARID3B, DMWD,
GCK, CRLS1, CYFIP2, H1-10, LPAR2, MIF, CENPVL1, RP11-141O19.1, TMEM259, GATA6, RP11-544M22.13, RHOT2, EPOR, FGFR3, COL18A1, ELFN1, GCHFR, PFKP, DERL3, NRTN, TSEN54, NTN3, MDK, SLC22A6, SNRPN,
RHPN1, BNIP3, LRFN1, SPRR2F, ZNF467, MAPKBP1, PKP2, KRT8P43, RP11-262H14.5, RALYL, SCAP, SMIM10L2A, ARHGAP31, RP11-57G22.1, CLDN6, NPFFR2, AMT, PLD3, FGF10, SPINT2, PDK3, TMEM200C, TRMU, NISCH, HID1,
DSP, CNTN5, RP11-175E9.2, SALL2, BEX3, OR13C5, HEY2, TMEFF1, PAWRP1, BX682235.1, IRF2BPL, RASSF7, NINL, IGSF3, AC009133.22, LYZL4, CACFD1, TMEM191B, KCNN1, MEIS2, NOD1, CBX4, KIF26A, CERS4, CYTH2,
PDGFD, BBLN, PDE6B, PRKCZ, CCDC102A, PCDHA2, GOLGA2P7, KDM5C, KLHDC9, ZNF74, WDR6, ARHGAP45, CDK16, SOX12, PCDHAC1, POTEF, BIK, NLGN3, SMO, RCOR2, EPB41L3, TMC6, LMTK1, CTPS2, ZNF775,
SAMD1, NUDT4, OGDHL, UNC119, SLC25A39, FBXO46, KDM4B, PDXP, HK1, BBS1, VN1R48P, RND2, CPSF1, GPR27, SSPOP, PNMA8B, ZNF837, EMILIN2, WDR18, OTUB1, TBKBP1, HMGN3, PLA2G3, PAQR6, ZMYM3
